# MEIS1 (Meis homeobox 1)

Organism: Homo sapiens
Source: ChEA3 tissue library, endocrine glands
Content: genes co-expressed with the factor in samples of this tissue

Co-expressed genes (300):
SHH, CPB1, RP11-26F2.2, RNF152, PAQR8, ZNF280B, DAAM1, RP11-367O10.1, NEUROD1, SLC24A2, RP11-628J14.1, ZNF333, ABCF2P2, CEACAMP2, MRPS23, AC010904.1, SOX11, INPP5F, RPL36P19, SIX3, DNMT3A, CRB1, B3GNT7, ZC3H8, RP11-154D6.2,
SLC13A5, PTGR3, RP11-129O7.2, AC073264.6, RP11-3B7.7, ABHD18, KATNBL1P5, AC011155.1, H2AP, RP11-144C9.1, AC009474.1, KLLN, AL121578.5, RP11-5N11.1, MTATP6P21, MTND5P40, PPM1N, RP11-373N22.4, PRRT2, CTB-79E8.3, RPS10P21, ME2, AC007327.6, GS1-111G14.1, RPL31P53,
CTD-2343P13.1, RP11-191A15.4, XPNPEP3, NOVA1, C5orf63, RP1-172N19.3, TTC39C, GABRA3, RP11-413E1.2, MTND1P18, MTND6P12, LRRC69, RP11-578F21.13, LL0XNC01-138C3.2, MTND3P1, RP11-1281K21.10, RP11-485B17.10, ELSPBP1, MTND2P15, RP3-388N15.2, RP11-467D10.2, AGGF1P6, AC074375.1, MEF2AP1, RP11-457P14.6,
SIGLEC26P, MTND2P14, MIX23, NDUFB4P9, NMD3, SHOX, MTND4P19, NKX3-1, SCIN, RP3-433G13.1, RP11-480D4.5, RP1-136J15.1, OR5G1P, RP11-393K12.4, RP11-19J3.5, SEZ6, AC109344.1, MTCYBP2, NME1P1, MTND1P19, RP11-301A5.2, FAM166AP1, RP11-706C16.13, METTL2A, MTCO2P12,
MSR1, MTCO1P20, NIFKP9, MED19, LCMT2, RP11-216P6.2, IFNWP4, MTCO1P39, CTB-55P19.1, POLR2KP2, VN1R92P, MTCO3P17, SULT1D1P, RP11-652G5.1, RP11-665E10.3, RP11-582E3.5, RP11-126O22.4, RP11-483E23.7, CTB-95B16.1, NEUROD2, EFR3B, RP11-742D12.1, RP11-810H18.1, SFXN5, RP11-179A10.2,
RP11-398A8.2, RFKP1, OR6C73P, RP6-186E3.1, CYP1D1P, RP11-402P6.2, LL22NC03-88E1.17, IZUMO3, RP1-93L7.4, TPM3P3, GPALPP1, AC005730.2, PPM1K, PGBD4, RP11-91I11.1, IGHVIII-76-1, RP11-74B21.1, RP11-1180F24.3, CTD-2336O2.4, CLUHP1, RPL7P40, RP11-678B3.1, ZNF595, RP11-285A15.1, ARID3A,
RP11-512N21.1, AC012362.3, AC016831.3, OR56B3P, RP11-263F14.3, RP11-185H22.1, IGLV3-26, RP11-191H23.1, OR1L1, CNN2P3, RP11-113D19.9, RP11-277J24.1, MTND3P6, RBMY2WP, RPL22P5, RP1-302D9.5, SLC7A15P, EIF4A1P13, FABP5P4, RBMY2XP, OFD1P12Y, RP4-785J1.1, RP1-253B10.2, MRPS21P3, AC013410.2,
CTC-436K13.4, RP11-130N24.2, RP1-263J7.2, RP11-134L4.2, RP11-88L20.1, RARRES2P10, AC016907.2, RP11-408E5.6, RP11-89M20.1, AC138472.4, OC90, PAN3, RP11-678G14.6, ABITRAMP1, RARRES2P9, RP11-173M1.3, IFNWP5, RP11-373D7.1, RBM22P6, RP11-126M14.1, RP11-1030E3.2, MTND4LP30, RP11-263C16.2, GPM6A, AL662852.1,
AL929561.1, BX248413.1, CR388407.1, CR547123.1, CR933783.1, RP11-87N24.1, RP11-229C3.4, CASKP1, RP11-65E10.1, MED14P1, RP11-1113L8.7, SS18L2P2, MTND4LP18, GS1-214D18.3, RP11-388E23.3, RP3-340H11.2, AC092013.1, MTCO3P27, HINFP, MTND4LP16, DCD, RP3-416J7.1, MTND2P17, MKNK2P1, SLX9P3,
ZNF3, RP11-428I12.1, RP11-502F1.2, AC010095.6, CYP4F44P, MTCO3P41, PLAG1, RP11-513D4.3, RP11-822E23.5, RP11-432M24.4, MTND1P28, AC092580.2, AC073987.2, CYP4F36P, CR769776.3, MTRNR2L9, RP11-435I3.1, CYP4A44P, RP11-234P3.2, PRY, RP1-138A5.2, RP11-317P15.6, AC016561.1, DAZ2, RP11-15J23.1,
RP11-146P2.1, OR5G5P, RP11-589M2.1, RP11-15D14.2, RP11-79M21.3, CTD-2526L21.2, MTCO2P23, CTD-2342N23.2, DDX39AP1, OR5F2P, MTCO2P5, RP3-422G23.3, C2orf69P1, GOLGA6L16P, RP11-812E19.5, RP11-216P16.7, RP11-416K24.1, CICP2, AC112719.1, OFD1P11Y, NUP210P1, C1QL1P1, AC016831.5, AC068042.1, RPL36P1,
CTD-3233P19.7, RP11-225B17.1, KB-288A10.17, APOBEC1, RSL24D1P4, CTD-2005D20.1, RP11-578C11.2, NDUFA3P3, OR9K1P, BUD31P1, RP11-666O2.1, RP11-597M17.3, OR4C1P, FAM8A4P, RP11-24B13.2, SPINT3, RP11-188P8.3, PHB1P17, RP5-1155K23.4, RPL38P1, RPEP5, BOLA3P1, RPS27P1, AC115283.1, RP11-93O17.2
